# MAPRE3

Organism: Homo sapiens
Source: miEAA, NPInter mature

microRNAs (29):
hsa-miR-106a-3p hsa-miR-106b-3p hsa-miR-1299 hsa-miR-1301-3p hsa-miR-130a-3p hsa-miR-130b-3p hsa-miR-17-3p hsa-miR-20a-3p hsa-miR-20b-3p hsa-miR-2110 hsa-miR-301a-3p hsa-miR-301b-3p hsa-miR-3116 hsa-miR-3133 hsa-miR-3148 hsa-miR-3195 hsa-miR-3202 hsa-miR-3666 hsa-miR-4271 hsa-miR-4295 hsa-miR-454-3p hsa-miR-518c-3p hsa-miR-519a-3p hsa-miR-519b-3p hsa-miR-519c-3p
hsa-miR-519d-3p hsa-miR-526b-3p hsa-miR-875-3p hsa-miR-93-3p
